Relations of Homo sapiens TUBA3E in curated interaction databases, through Pathway Commons

TUBA3E interacts with ACE2 (BioGRID) [PMID 36584595]; AIFM1 (BioGRID) [PMID 20360068]; BSG (BioGRID) [PMID 28117675]; CCT2 (IntAct/BioGRID) [PMID 26186194, 28514442]; CCT3 (BioGRID) [PMID 26186194]; CCT7 (BioGRID) [PMID 26186194]; CD81 (BioGRID) [PMID 23463506]; CHMP4C (BioGRID) [PMID 31586073]; DPF3 (BioGRID) [PMID 26582913]; FHL3 (IntAct/BioGRID) [PMID 32296183]; GBA1 (BioGRID) [PMID 34644545]; HEXIM1 (BioGRID) [PMID 29845934]; KATNA1 (IntAct) [PMID 26929214]; KATNAL1 (IntAct) [PMID 26929214]; KATNAL2 (IntAct) [PMID 26929214]; KATNB1 (IntAct) [PMID 26929214]; LARP7 (BioGRID) [PMID 29845934]; LGR4 (BioGRID) [PMID 24639526]; MCM2 (BioGRID) [PMID 25963833]; MEPCE (BioGRID) [PMID 29845934]; MYC (BioGRID) [PMID 36424410]; NEK4 (IntAct/BioGRID) [PMID 25798074]; NMI (IntAct/BioGRID) [PMID 25416956, 32296183]; OSGIN1 (BioGRID) [PMID 33961781]; PAK1 (IntAct/BioGRID) [PMID 31980649].
TUBA3E interacts with PFDN2 (IntAct/BioGRID) [PMID 20360068]; PFDN4 (IntAct/BioGRID) [PMID 20360068]; PFDN5 (IntAct/BioGRID) [PMID 20360068]; PFDN6 (IntAct/BioGRID) [PMID 20360068]; SNW1 (IntAct) [PMID 20467437]; TCP11L2 (IntAct/BioGRID) [PMID 26186194, 28514442, 33961781]; TFCP2 (BioGRID) [PMID 31501420]; TIMM50 (IntAct/BioGRID) [PMID 20360068]; TRIM67 (BioGRID) [PMID 36215168]; TUBB2B (BioGRID) [PMID 26344197]; TUBB4A (BioGRID) [PMID 26344197]; UBL4A (BioGRID) [PMID 23246001]; VAV1 (IntAct/BioGRID) [PMID 31980649]; VBP1 (IntAct/BioGRID) [PMID 20360068]; VHL (BioGRID) [PMID 21942715]; YAP1 (BioGRID) [PMID 31501420]; YWHAE (BioGRID) [PMID 20462248].